Organism: Xenopus laevis
Source: Gene Ontology annotations
Aspect: molecular function
Evidence codes: IDA direct assay; IEA electronic annotation

Genes annotated directly (2):
- p2ry11.L: enables, IDA PMID:17977530; IEA
- p2ry11.S: enables, IEA

Further genes annotated to more specific terms (52):
chrna4.S, gria3.L, grin2b.S, chrna2.L, chrne.L, chrnb1.L, chrna7.S, grin2c.L, chrm1.L, drd4.S, chrnd.L, drd5.L, drd1.L, grin1.S, chrm1.S, chrna1.L, chrna1.2.L, drd2.L, grik2.S, chrna2.S, drd1c.L, chrm3.L, grin2b.L, gria2.L, chrna7.L,
grin2a.S, chrnb3.L, chrm5.L, chrm2.S, glra3.L, chrna4.L, chrnb3.S, chrm4.S, drd5.S, chrm5.S, gria4.L, gria1.L, drd2.S, glra3.S, drd1c.S, XB5799637.L, chrm2.L, grin2a.L, chrng.L, chrm4.L, chrnb2.S, gria1.S, glra2.S, glra2.L, chrna1.S,
drd1.S, grin1.L

GO term: neurotransmitter receptor activity
Combining with a neurotransmitter and transmitting the signal to initiate a change in cell activity.
Identifier: GO:0030594
Parent terms: is a signaling receptor activity
Child terms with annotated genes: transmitter-gated channel activity (34); postsynaptic neurotransmitter receptor activity (34); G protein-coupled neurotransmitter receptor activity (9)
